microRNA set: Wt1
Species: Mus musculus
Database: miEAA, TransmiR Transcription factors precursor

microRNAs (131):
mmu-let-7b mmu-let-7c-2 mmu-let-7e mmu-let-7g mmu-let-7i mmu-mir-101c mmu-mir-1191b mmu-mir-12192 mmu-mir-12194 mmu-mir-12201 mmu-mir-125a mmu-mir-1271 mmu-mir-128-1 mmu-mir-129-1 mmu-mir-149 mmu-mir-151 mmu-mir-15a mmu-mir-16-1 mmu-mir-17 mmu-mir-1895 mmu-mir-1898 mmu-mir-18a mmu-mir-1902 mmu-mir-1933 mmu-mir-1942
mmu-mir-1945 mmu-mir-1955 mmu-mir-1960 mmu-mir-1967 mmu-mir-196b mmu-mir-199b mmu-mir-19a mmu-mir-19b-1 mmu-mir-207 mmu-mir-20a mmu-mir-22 mmu-mir-26a-1 mmu-mir-26a-2 mmu-mir-26b mmu-mir-2861 mmu-mir-28a mmu-mir-3064 mmu-mir-3075 mmu-mir-3081 mmu-mir-3083b mmu-mir-3084-1 mmu-mir-3087 mmu-mir-3092 mmu-mir-3154 mmu-mir-32
mmu-mir-326 mmu-mir-345 mmu-mir-3473f mmu-mir-3473g mmu-mir-378a mmu-mir-3960 mmu-mir-466q mmu-mir-505 mmu-mir-5098 mmu-mir-5114 mmu-mir-5125 mmu-mir-5130 mmu-mir-546 mmu-mir-5623 mmu-mir-6236 mmu-mir-6241 mmu-mir-6374 mmu-mir-6387 mmu-mir-652 mmu-mir-6537 mmu-mir-6539 mmu-mir-6896 mmu-mir-6898 mmu-mir-6899 mmu-mir-691
mmu-mir-6910 mmu-mir-6911 mmu-mir-6920 mmu-mir-6924 mmu-mir-6927 mmu-mir-6928 mmu-mir-6930 mmu-mir-6934 mmu-mir-6935 mmu-mir-6943 mmu-mir-6948 mmu-mir-6962 mmu-mir-6967-1 mmu-mir-6967-2 mmu-mir-6968 mmu-mir-6970 mmu-mir-6971 mmu-mir-6986 mmu-mir-6995 mmu-mir-6997 mmu-mir-7000 mmu-mir-7001 mmu-mir-7005 mmu-mir-7011 mmu-mir-7012
mmu-mir-7030 mmu-mir-704 mmu-mir-7040 mmu-mir-7045 mmu-mir-706 mmu-mir-7077 mmu-mir-7078 mmu-mir-7118 mmu-mir-7213 mmu-mir-7227 mmu-mir-7231 mmu-mir-7237 mmu-mir-7243 mmu-mir-761 mmu-mir-7655 mmu-mir-7657 mmu-mir-7659 mmu-mir-7661 mmu-mir-7664 mmu-mir-7670 mmu-mir-7671 mmu-mir-7675 mmu-mir-7687 mmu-mir-7a-1 mmu-mir-8097
mmu-mir-8105 mmu-mir-8108 mmu-mir-8112 mmu-mir-879 mmu-mir-92a-1 mmu-mir-99b
